Gene list: increased anti-nuclear antigen antibody level
Species: Mus musculus (genes given as human orthologs)
Database: Harmonizome dataset MPO Gene-Phenotype Associations
Description: elevated level of antibodies to nuclear antigens present in the sera (Mammalian Phenotype Ontology, MP_0004794)
Link: http://www.informatics.jax.org/searches/Phat.cgi?id=MP:0004794
Set type: phenotype
Association: gene-phenotype associations from phenotyping studies of knockout mice
Measurement: association by various assays depending on phenotype

Genes (78):
PKN1, FAS, FASLG, TNIP1, TLR8, TREX1, E2F2, PGAP3, IL2RB, TIMD4, SCARA5, CR2, THBS1, CDKN1A, ESR1, GPX7, FBN1, PLCL2, IL6ST, PTPRC, GADD45A, ZC3H12A, CD22, DEF6, C1QA,
LAT2, HAVCR1, UNC93B1, LYN, DNASE1, BHLHE40, RASGRP1, BCL2L11, NFKBIA, MTA2, WAS, HLA-DQB1, TNFRSF13B, IL12RB2, TBC1D10C, IKZF3, IL10RA, CD1D, TYROBP, LIG4, NFE2L2, CD72, SIAE, LAT, FCRLB,
APOE, BLNK, CD79A, PTPN22, PTPN6, DTX1, JAK1, FCMR, RASSF5, CD276, SYT7, TRAF3IP2, POLB, FCGR2B, GPR132, NLRP3, RC3H1, RNF128, TANK, SCARF1, TUSC2, MIR210, SIRT1, IGHM, RO60,
PIK3C2A, C4A, PRKCD
